Increased plasmablast proportion
Homo sapiens, Human Phenotype Ontology gene annotations

Abnormal increase of plasmablasts, commonly characterized as CD27+CD38hi and sometimes additionally as IgMlowCD24-, measured as percentage of total B cells in the blood, compared to a reference range for a given sex and age-group.

Identifier: HP:0032128
Parent terms: is a Abnormal plasmablast proportion

Genes with this phenotype in their diseases (2):
- MAN2B2 (mannosidase alpha class 2B member 2): Congenital disorder of glycosylation, type 1EE (OMIM:621140, 1/1)
- SEC61A1 (SEC61 translocon subunit alpha 1): severe congenital neutropenia 11 (OMIM:620674, 1/1)
